GO term: glycerol kinase activity
Species: Xenopus tropicalis
Database: Gene Ontology annotations
Description: Catalysis of the reaction: ATP + glycerol = sn-glycerol 3-phosphate + ADP + 2 H+.
Identifier: GO:0004370
Parent terms: is a kinase activity; is a phosphotransferase activity, alcohol group as acceptor
Aspect: molecular function
Evidence codes: IBA biological aspect of ancestor; IEA electronic annotation

Genes annotated directly (2):
- gk (glycerol kinase): enables, IEA; IBA
- gk5 (glycerol kinase 5): enables, IEA; IBA
